Relations of Homo sapiens MARCHF2 in curated interaction databases, through Pathway Commons

MARCHF2 interacts with ACVR2A (BioGRID) [PMID 33961781]; ADRB2 (BioGRID) [PMID 23166351]; ALDH9A1 (BioGRID) [PMID 32614325]; ANKRD13D (BioGRID) [PMID 33961781]; AQP6 (IntAct/BioGRID) [PMID 32296183]; CBR1 (BioGRID) [PMID 32614325]; CCL4 (IntAct/BioGRID) [PMID 32296183]; CD79A (IntAct/BioGRID) [PMID 32296183]; CDC34 (BioGRID) [PMID 14722266]; CFTR (BioGRID) [PMID 23818989, 27308891]; CHPF2 (BioGRID) [PMID 32614325]; CREB3L1 (IntAct/BioGRID) [PMID 32296183]; CTSD (BioGRID) [PMID 32614325]; DCD (BioGRID) [PMID 32614325]; DDX39A (BioGRID) [PMID 32393512]; DLG1 (BioGRID) [PMID 17980554]; DPYSL2 (BioGRID) [PMID 32614325]; ELAVL1 (BioGRID) [PMID 19322201]; ERGIC3 (IntAct/BioGRID) [PMID 31142615, 32296183]; EXD2 (BioGRID) [PMID 32877691]; F11R (IntAct/BioGRID) [PMID 32296183]; FAM209A (IntAct/BioGRID) [PMID 32296183]; FATE1 (IntAct/BioGRID) [PMID 25416956, 32296183]; FIS1 (BioGRID) [PMID 32877691]; FKBP8 (BioGRID) [PMID 32877691].
MARCHF2 interacts with GJA8 (IntAct/BioGRID) [PMID 32296183]; GOPC (BioGRID) [PMID 23818989]; GPRC5C (BioGRID) [PMID 33961781]; GPX8 (IntAct/BioGRID) [PMID 32296183]; HADH (BioGRID) [PMID 32614325]; IKBKB (BioGRID) [PMID 32935379]; IKBKG (BioGRID) [PMID 32935379]; KASH5 (IntAct/BioGRID) [PMID 25416956]; LDLRAD1 (IntAct/BioGRID) [PMID 25416956, 31515488, 32296183]; LGR4 (IntAct/BioGRID) [PMID 32296183]; MARCHF5 (BioGRID) [PMID 32877691]; MTCH1 (BioGRID) [PMID 32877691]; MTCH2 (BioGRID) [PMID 32877691]; MTX2 (BioGRID) [PMID 32877691]; MUC1 (IntAct/BioGRID) [PMID 32296183]; NDUFS2 (BioGRID) [PMID 32614325]; NOTCH2 (BioGRID) [PMID 32614325]; OCIAD1 (BioGRID) [PMID 32877691]; OPA1 (BioGRID) [PMID 32877691]; OTULINL (BioGRID) [PMID 31056421]; PEX12 (IntAct/BioGRID) [PMID 32296183]; PI4K2A (BioGRID) [PMID 32614325]; PLPPR2 (IntAct/BioGRID) [PMID 32296183]; PTPRD (BioGRID) [PMID 33961781]; PTPRF (BioGRID) [PMID 32614325, 33961781].
MARCHF2 interacts with RHOT2 (BioGRID) [PMID 32877691]; RMDN3 (BioGRID) [PMID 32877691]; S100A8 (BioGRID) [PMID 32614325]; S100A9 (BioGRID) [PMID 32614325]; SCN3B (IntAct/BioGRID) [PMID 32296183]; SERPINB3 (BioGRID) [PMID 32614325]; SLC25A46 (BioGRID) [PMID 32877691]; SLC3A2 (BioGRID) [PMID 32614325]; SSMEM1 (IntAct/BioGRID) [PMID 32296183]; STX6 (BioGRID/HPRD) [PMID 15689499, 23818989]; SYNE4 (IntAct/BioGRID) [PMID 25416956]; TM9SF2 (BioGRID) [PMID 32614325]; TMEM106C (IntAct/BioGRID) [PMID 32296183]; TMEM179B (IntAct/BioGRID) [PMID 32296183]; TMEM52B (IntAct/BioGRID) [PMID 32296183]; TMEM86B (IntAct/BioGRID) [PMID 32296183]; TNFRSF10B (BioGRID) [PMID 33961781]; TSPAN12 (IntAct/BioGRID) [PMID 32296183]; TSPO2 (IntAct/BioGRID) [PMID 32296183]; UBE2D1 (BioGRID) [PMID 14722266]; UBE2E1 (BioGRID) [PMID 32935379]; UBE2H (BioGRID/HPRD) [PMID 14722266]; VAMP7 (BioGRID) [PMID 32614325]; WDR6 (BioGRID) [PMID 32614325].